Malignant neoplasm of brain
Homo sapiens, Enrichr library DisGeNET

Set type: genes associated with a disease
Resource: https://www.disgenet.org

Genes (165):
ABCA2, ABCB1, ABCB6, ABCG2, ADAM23, ADGRE5, AKT1, ALK, AMOT, APC, AQP4, ARHGEF5, ATM, BCCIP, BRAF, BST2, C10orf67, C1QBP, CA9, CCND1, CD8A, CDK4, CDKN2A, CHEK1, COL18A1,
CRISPLD2, CTNNB1, CXorf66, CYP2C9, CYP2E1, DAPK1, DDR1, DLL1, DMBT1, DTX2, DYRK1A, E2F1, EGF, EGFR, EHD3, EML4, EPHA2, EPO, ERBB2, ERVK-20, ERVK-6, ERVW-1, ETV5, EXTL3, EZH2,
EZHIP, F3, FGF2, FGFR1, FJX1, FLI1, FRK, GFAP, GLIPR1, GNL3, GSTK1, GSTP1, HAVCR1, HES5, HK1, HK2, HOXA9, HRAS, HSPA4, IAPP, IDH1, IDH2, IGF1, IL13, IL2,
ING2, INSR, IQGAP1, IQGAP2, ITGB2, KDM1A, KLK3, KRAS, L3MBTL1, L3MBTL2, LAMP1, LEP, LGR5, MBD2, MBTD1, MDM2, MGAT5B, MGMT, MIR182, MIR367, MIR671, MLH1, MMP14, MMP2, MPG,
MSH2, MSH6, MYC, NDRG1, NF2, NPC1, NPM1, NRARP, NTRK1, OTX2, PCNA, PDCD10, PDCD4, PDGFD, PEBP1, PHLDA2, PIK3CA, PIK3CB, PIK3CD, PIK3CG, PLAU, PLK1, PLK5, PMS2, PON1,
PPARG, PPP2R2C, PROM1, PTCH1, PTEN, RELA, RET, S100B, SCGB1A1, SERPINI1, SFMBT1, SHH, SIRT1, SLC27A3, SLCO6A1, SMG8, SMO, SNAI1, SOD2, SOX2, SPP1, SST, STAT3, STATH, TAM,
TCF12, TERT, TFRC, TGFBR2, TGM2, TIMELESS, TMEFF1, TNFRSF12A, TP53, TP73, TRADD, TSPO, VEGFA, YAP1, ZEB1
